Organism: Homo sapiens
Source: Rat Genome Database disease ontology annotations
Evidence codes: EXP inferred from experiment; IAGP association of genotype and phenotype

Genes annotated directly (1):
- RPS24 (ribosomal protein S24): EXP from CTD; IAGP from ClinVar; IAGP from OMIM; 4 more

Disease: Diamond-Blackfan anemia 3
A Diamond-Blackfan anemia that has material basis in heterozygous mutation in the RPS24 gene on chromosome 10q22.3.
Identifier: DOID:0111887
Synonyms: DBA3; RPS24-RELATED CONDITION; RPS24-related Diamond-Blackfan anemia
Parent terms: is a autosomal dominant disease; is a Diamond-Blackfan anemia
